Disease: hyperekplexia 4
Species: Xenopus tropicalis
Database: Alliance of Genome Resources disease annotations
Description: A hyperekplexia that is characterized by extreme hypertonia, stiff and rigid appearance and that has material basis in homozygous mutation in the ATAD1 gene on chromosome 10q23.
Identifier: DOID:0080581
Synonyms: ATAD1-related condition; HKPX4
Parent terms: is a autosomal recessive disease; is a hyperekplexia
Evidence codes: IEA electronic annotation

Associated genes (1):
- atad1 (ATPase family, AAA domain containing 1): implicated via orthology, IEA based on ATAD1 (Hsa)
